GO term: regulation of neutrophil activation
Species: Macaca mulatta
Database: Gene Ontology annotations
Description: Any process that modulates the frequency, rate or extent of neutrophil activation.
Identifier: GO:1902563
Parent terms: is a regulation of leukocyte activation
Regulates: regulates neutrophil activation
Child terms with annotated genes: negative regulation of neutrophil activation (6); positive regulation of neutrophil activation (1)
Aspect: biological process
Evidence codes: IEA electronic annotation

Genes annotated directly (1):
- PLA2G2A (phospholipase A2 group IIA): involved in, IEA

Further genes annotated to more specific terms (7):
CD300A, CLEC12A, GRN, PLPP6, PTPN11, PTPN6, SRC
